Organism: Caenorhabditis elegans
Source: Gene Ontology annotations
Aspect: biological process
Evidence codes: IBA biological aspect of ancestor; IEA electronic annotation; IMP mutant phenotype

Genes annotated directly (4):
- sams-3: involved in, IEA; IBA
- sams-5: involved in, IEA; IBA
- sams-4: involved in, IEA; IBA
- sams-1: involved in, IMP PMID:38361361; IEA; IBA

GO term: S-adenosylmethionine biosynthetic process
The chemical reactions and pathways resulting in the formation of S-adenosylmethionine, S-(5'-adenosyl)-L-methionine, an important intermediate in one-carbon metabolism.
Identifier: GO:0006556
Synonyms: S-adenosyl methionine biosynthesis; S-adenosyl methionine biosynthetic process; S-adenosylmethionine anabolism; S-adenosylmethionine biosynthesis; S-adenosylmethionine formation; S-adenosylmethionine synthesis
Parent terms: is a sulfur compound biosynthetic process; is a S-adenosylmethionine metabolic process
